Organism: Homo sapiens
Source: DisGeNET, all sources
Class: Disease or Syndrome

Score 0.3 or more (1):
SPG7

Score 0.1 to 0.3 (36):
AKT1, FOXO4, NOS2, BECN1, ATG7, SPAST, ATL1, DCC, DUSP6, FGF8, FGFR1, SP110, ANOS1, PAH, SOX10, TACR3, TTR, HESX1, FGF17, HS6ST1, CYP7B1, SEMA3A, FLRT3, NSMF, IL17RD,
CHD7, WDR11, PROK2, SPRY4, KISS1R, B3GALT6, PROKR2, CKAP2L, NAGS, CCDC141, FEZF1

Score below 0.1, mostly text-mined (22):
- AR (androgen receptor)
- CD6 (CD6 molecule)
- CTSL (cathepsin L)
- PLP1 (proteolipid protein 1)
- TP63 (tumor protein p63)
- NLN (neurolysin)
- IS1 (Adolescent idiopathic scoliosis)
- ALB (albumin)
- KIF1A (kinesin family member 1A)
- CD38 (CD38 molecule)
- CEACAM5 (CEA cell adhesion molecule 5)
- MBP (myelin basic protein)
- PPP3R1 (protein phosphatase 3 regulatory subunit B, alpha)
- PSAP (prosaposin)
- CCT5 (chaperonin containing TCP1 subunit 5)
- ZFYVE26 (zinc finger FYVE-type containing 26)
- SOST (sclerostin)
- SPG21 (SPG21 abhydrolase domain containing, maspardin)
- ALS2 (alsin Rho guanine nucleotide exchange factor ALS2)
- SPG11 (SPG11 vesicle trafficking associated, spatacsin)
- NIPA1 (NIPA magnesium transporter 1)
- PNPP1 (PNP pseudogene 1)

Disease: Paraplegia
UMLS: C0030486
